# egg-laying apparatus

Organism: Caenorhabditis elegans
Source: WormBase anatomy annotations
Further genes annotated only to more specific terms: 4554

An apparatus for laying eggs of the hermaphrodite reproductive system, consists of the uterus, the uterine muscles, the vulva, the vulval muscles, and a local neuropil formed by the egg-laying neurons.

Genes expressed here (6):
- alkb-8 (Fe2OG dioxygenase domain-containing protein): WBPaper00055476
- atf-2 (Transcription factor atf-2): WBPaper00041324
- irk-1 (Inward rectifier potassium channel irk-1): WBPaper00041734
- nfi-1 (Nuclear factor I family protein): WBPaper00026912
- nmgp-1 (Neuronal Membrane GlycoProtein): WBPaper00062210
- ser-7 (G-protein coupled receptors family 1 profile domain-containing protein): WBPaper00065261

Identifier: WBbt:0008587
Parent terms: is a sex organ
Child terms with annotated genes: VC neuron (1099); uterine muscle (420); vulval muscle (1305); vulva (1470); uterus (1907); HSN (438)
